# intellectual developmental disorder, autosomal recessive 75, with neuropsychiatric features and variant lissencephaly

Organism: Homo sapiens
Source: GenCC gene-disease validity submissions

Genes (1):
- PIDD1 (p53-induced death domain protein 1): definitive (autosomal recessive, ClinGen) PMID:28397838 PMID:29302074; strong (autosomal recessive, G2P) PMID:33414379; strong (autosomal recessive, PanelApp Australia) PMID:28397838 PMID:29302074

Identifier: MONDO:0030785
